Organism: Mus musculus
Source: miEAA, NPInter mature

microRNAs (25):
- mmu-miR-140-3p
- mmu-miR-381-3p
- mmu-miR-190b-5p
- mmu-miR-467b-3p
- mmu-miR-350-3p
- mmu-miR-466e-3p
- mmu-miR-190a-5p
- mmu-miR-463-3p
- mmu-miR-183-3p
- mmu-miR-466f-3p
- mmu-miR-466a-3p
- mmu-miR-669m-3p
- mmu-miR-465b-3p
- mmu-miR-467f
- mmu-miR-467e-3p
- mmu-miR-467a-3p
- mmu-miR-770-3p
- mmu-miR-465a-3p
- mmu-miR-466c-3p
- mmu-miR-467d-3p
- mmu-miR-361-5p
- mmu-miR-338-3p
- mmu-miR-466b-3p
- mmu-miR-466d-3p
- mmu-miR-465c-3p

microRNA set: Ect2
